# SKNO1

Organism: Homo sapiens
Source: Harmonizome dataset CCLE Cell Line Gene CNV Profiles
Set type: cell line
Association: gene-cell line associations by copy number variation of gene across cell lines
Measurement: copy number variation by microarray

cell line derived from haematopoietic and lymphoid tissue (Cancer Cell Line Encyclopedia)

High copy number (445):
ARHGAP24, MIR4449, SNORA26, DANCR, ERVMER34-1, LINC01618, RASL11B, HBS1L, PRDM10, USP46, LNX1-AS1, LNX1-AS2, LNX1, ATP6V0D1, FIP1L1, DCUN1D4, LRRC66, SGCB, SPATA18, REST, POLR2B, CEP135, NOA1, EXOC1, LOC644145,
IGFBP7, TBC1D32, IGFBP7-AS1, MIR4465, SPINK2, PPAT, PAICS, AASDH, CRACD, ARL9, SRP72, HOPX, GNAI2, SEMA3B, LSMEM2, NHSL1-AS1, CCDC28A, LOC100507462, REPS1, ABRACL, CITED2, LOC645434, HECA, MIR3668, LOC100132735,
ECT2L, TXLNB, SPMAP2L, RAP1GDS1, SCFD2, SRD5A3-AS1, PDCL2, NMU, CLOCK, TMEM165, SLC38A3, SEMA3F, GNAT1, PBOV1, MIR3145, HEBP2, ARFGEF3, NHSL1, MIR3684, EIF4E, METAP1, SMARCAD1, HPGDS, ATOH1, STPG2,
RPL21P44, CHIC2, GSX2, NRROS, SRD5A3, KDR, PCSK6, PDLIM5, PDHA2, TSPAN5, MIR548G, MUC4, PFKFB4, SMAD6, RPS12, SNORD100, SNORD101, SNORA33, SLC18B1, KIT, RNU6-35P, PDGFRA, VNN2, VNN3P, VNN1,
SLC35D3, NHEG1, IL20RA, PERP, SHISA5, TCF21, LINC01312, TBPL1, IL22RA2, OLIG3, IFNGR1, LOC100130476, TNFAIP3, BCLAF1, MTFR2, MAP7, BMPR1B, RCC1, SNHG3, PDE7B, SLC2A12, LINC01010, LINC00326, SYCE1, TMCC1-DT,
SPRNP1, HMGA1P7, SGK1, SNORA44, SNORA16A, SNORA61, SNORD99, SNHG12, RAB42, TAF12, MAP3K5, TRNAU1AP, RPN1, LINC01565, MIR3662, ALDH8A1, SCART1, CYP2E1, TMCC1, RHD, PEX7, PAQR5, TNK2, EYA4, AHI1,
MYB, FBXO45, GLCE, TECRL, UBP1, FBXL2, NEFH, UNC5C, AHI1-DT, RBM27, MIR4437, COL23A1, PLAC8, COPS4, GJA1, LINC01013, SELENOI, DRC1, GRID2, TMEM63B, CAPN11, COQ2, HPSE, GPAT3, SEC31A,
THAP9-AS1, SCD5, MIR575, LINC00575, LIN54, THAP9, DKC1, SNORA36A, MIR664B, GAB3, SNORA56, TFRC, HADHB, ADGRF3, ENOPH1, HNRNPDL, HNRNPD, TMEM150C, HELQ, MRPS18C, ABRAXAS1, DMP1, DSPP, MPP1, BMP3,
PRKG2, NKX6-1, PRR14L, DEPDC5, MIR5705, IBSP, LINC01088, C4orf36, FGF5, ADGRL3, CDS1, LOC100506746, MIR4451, HSD17B13, SPARCL1, NUDT9, HSD17B11, NAA11, GK2, WDFY3-AS2, KLHL8, PRDM8, HSP90AB3P, CCN2, MED23,
OR2A4, CTAGE9, ENPP3, LINC00989, IYD, CDK2AP1, SBNO1, PAQR3, LY86-AS1, FAM32A, PCAT4, PTPN13, CIB3, ABCG2, ANXA3, PKD2, WDFY3, SPP1, ENPP1, LY86, OR2T5, LINC02897, ZNF669, ZNF670, SLC10A6,
LINC01094, PPP1R14C, LOC100507091, MTRFR, MPHOSPH9, HSH2D, AP1M1, MEPE, HERC6, HERC5, PIGY, PYURF, PPM1K, OR2L5, OR2L1P, OR2AK2, EPM2A, FBXO30, LOC100507557, ZNF496, VN1R5, NLRP3, OR2B11, SHPRH, GCSAML-AS1,
OR2C3, OR2W5, OR2G3, OR2G2, GCSAML, RAET1E, ULBP1, RAET1G, ULBP2, RAET1K, RAET1L, RAET1E-AS1, ULBP3, MIR3916, PITPNM2, AFF1, CFAP299, RAB8A, LINC01341, OR2L2, OR2L3, TRIM58, OR1C1, OR2W3, OR14A16,
OR11L1, BMP2K, RAB32, OR2M2, OR2T4, OR2T33, OR2M4, OR2M5, OR2M1P, OR14C36, OR2M7, OR2M3, OR2T12, LOC255654, OR13G1, OR6F1, KATNA1, ZC3H12D, PPIL4, SUMO4, ZNF695, LRP11, ZNF124, FAM13A-AS1, FRAS1,
OR2G6, ZNF670-ZNF695, ANTXR2, NUP43, TPM4, GPRIN3, TIGD2, SCCPDH, OR2T8, OR2L8, TFB2M, OR2T6, HERC3, NAP1L5, OR2T3, ADAT2, OR2T1, PLAU, C10orf55, LOC100128176, SOWAHB, MRPL1, CCNI, SEPTIN11, TAB2,
RASGEF1B, UST, PCMT1, AHCTF1, FAM13A, HACD1, LOC153910, HIVEP2, CNST, GINM1, PEX3, FUCA2, CXCL13, CDH8, KATNBL1P6, LOC285740, STBD1, ADGB, CCNG2, CNOT6L, MIR4450, VTA1, OR2T27, OR2L13, ADGRG6,
SNX19, NMBR, GRM1, STAT5B, LOC100506207, ART3, ZNF692, ZNF672, MIR3124, NUP54, LINC01277, SH3BP5L, STX11, STXBP5, PGBD2, UBA6-DT, GNRHR, STAP1, LATS1, APOD, ADAMTS15, OR14I1, SF3B5, CENPC, APLP2,
STAT5A, HYMAI, LTV1, PLAGL1, ZC2HC1B, ST14, STXBP5-AS1, SCARB2, FAM47E-STBD1, FAM47E, STAT3, LYPD8, CXCL11, CXCL10, TMPRSS11D, RCHY1, THAP6, UBA6, PRDM10-DT, SAMD5, ADAMTS8, G3BP2, ZBTB44, PHACTR2, SNCA-AS1,
USO1, SNCA, CCDC158, CXCL9, ODAPH, CDKL2, PPP1R2, SHROOM3, TMPRSS11A, TMPRSS11B, TMPRSS11BNL, FTLP10, TMPRSS11GP, OR2T11, LOC441025, PARM1, UTRN, SDAD1, GRSF1, SASH1

Low copy number (2053):
DRD4, SCT, CDHR5, BAIAP3, ACSM2B, DEAF1, UBE2I, FAM3C, PHRF1, IRF7, USP7, CAMK2D, TUB, TMEM178B, CTF1, FBXL19-AS1, BCL7C, MIR762, HSD3B7, STX1B, MIR4519, ORAI3, FBXL19, SETD1A, STX4,
NEK7, CLEC19A, TMC7, ITPRIPL2, COQ7, SYT17, REV1, EIF5B, AMACR, RXFP3, C1QTNF3, PCSK5, CSRP3, ZNF525, PELI1, ARL6IP1, PYCARD, FUS, TRIM72, ZNF646, ZNF668, BCKDK, PRSS8, PRSS36, KAT8,
ZNF629, ZNF764, DCTPP1, ZNF771, SEPHS2, MIR4518, ZNF747, TBC1D10B, SEPTIN1, MYL11, CD2BP2, ZNF48, LOC730183, SNORA30, FBRS, SRCAP, LOC100862671, ZNF785, ZNF688, ZNF689, UMOD, PDILT, RASAL2, HS3ST2, TMC5,
CCP110, GDE1, VPS35L, LINC01020, TARS1, LYRM1, ANKS4B, ZP2, LDAF1, ABCA15P, CRYM, DCUN1D3, LOC81691, ACSM3, THUMPD1, ERI2, PHKG2, RNF40, CFAP119, SNAPC5, SNORD16, RPL4, SNORD18A, SNORD18C, SNORD18B,
SCARNA14, TIPIN, RRN3, MIR3180-4, CHP2, PRSS53, VKORC1, MIR484, SH3KBP1, VPS54, MOB4, MARS2, RFTN2, SLC6A5, HSPD1, HSPE1-MOB4, HSPE1, COQ10B, SF3B1, SMG1, RPS15A, DIS3L, ZNF768, LOC613037, ITGAL,
GDPD3, MAPK3, CORO1A, MIR193B, MIR365A, BFAR, ERCC4, TLCD3B, FIMP1, ALDOA, YPEL3, C16orf54, KIF22, MAZ, PRRT2, ZG16, TBX6, PPP4C, CDIPTOSP, CDIPT, PAGR1, MVP, MIR4268, CHPF, TMEM198,
MIR3132, SEZ6L2, MIR3131, WNT6, WNT10A, CYP27A1, SLC23A3, PRKAG3, ASIC4, DNPEP, CRYBA2, ABCB6, CFAP65, ZFAND2B, DES, IHH, LOC100129175, FEV, GMPPA, RETREG2, SPEG, LINC00608, MIR375, CDK5R2, MIR153-1,
RESP18, STK16, DNAJB2, GLB1L, ANKZF1, ATG9A, PTPRN, TUBA4A, TUBA4B, ASPHD1, QPRT, KCTD13, TMEM219, PLA2G10, MIR4718, CD19, NFATC2IP, MIR4517, RABEP2, RHO, H1-8, SPNS1, LAT, SH2B1, LOC100289092,
ATP2A1, ATXN2L, TUFM, MIR4721, SNORA7B, MBD4, HMCES, COPG1, IFT122, CDC73, MRTFB, GP2, BCAR4, RSL1D1, SPN, LITAF, COG7, PRR14, MARF1, MPV17L, HAPSTR1, ACSM1, CEP20, LOC554206, LCMT1-AS2,
ZKSCAN2, C16orf82, PLCD4, ZNF142, USP37, BCS1L, SLC11A1, VIL1, CTDSP1, MIR26B, CNOT9, STK36, RNF25, TTLL4, ATF7IP2, NUBP1, TVP23A, DEXI, IL21R-AS1, MOSMO, UQCRC2, VWA3A, RRN3P1, EARS2, GGA2,
UBFD1, WDR12, CARF, ARSJ, TNRC6A, RBBP6, HS6ST2, C2orf66, LOC100130452, GTF3C3, ERN2, TNFRSF17, INHA, STK11IP, SLC4A3, OBSL1, PLK1, DCTN5, GSPT1, PALB2, C5orf22, SMG1P5, NHEJ1, RRN3P2, H1-10-AS1,
H1-10, GOLPH3, MTMR12, MIR4279, ACSM5, SLC7A5P1, ZC3H7A, PCGEM1, HIRIP3, SCNN1G, USP31, KNOP1, GPRC5B, KDM8, RMI2, NTAN1, LCMT1, ICE1, AQP8, CATIP, TMBIM1, CXCR1, CXCR2, CNPPD1, FLJ21408,
EMP2, METTL22, TMEM114, TNP2, PRM1, PRM3, PRM2, SOCS1, DNAH3, PDZD9, TMEM186, SLC5A11, ARHGAP17, TPBGL, MIR326, SNORD15B, SNORD15A, KLHL35, RPS3, ZWILCH, NDUFAB1, ICA1L, OR2AT4, CCDC150, IL21R,
IGSF6, C1QTNF3-AMACR, PNKD, GPBAR1, AAMP, DROSHA, PARN, IL27, CLN3, APOBR, NUPR1, SBK1, SGF29, SULT1A2, EFCAB12, RPL32P3, CACNG3, STK17B, ZFR, FOXN1, SPAG5-AS1, SPAG5, RSKR, PIGS, UNC119,
ALDOC, SCNN1B, USH2A, SLC13A2, CD28, NOS2, PPY2P, PYY2, LYRM9, NSMCE1, ARRB1, LGALS9, RUFY4, CXCR2P1, FARSB, MLST8, MIR4717, MIR3677, MIR940, BRICD5, RNPS1, DNASE1L2, E4F1, ECI1, PGP,
SNORA64, SNHG9, SNORA10, SNORA78, RPS2, SNORD60, MIR3180-5, RAB26, MIR4516, ZNF598, MSRB1, NPW, SYNGR3, RPL3L, NDUFB10, RNF151, CDR2, NPIPB5, SMG1P1, CIITA, FAHD1, MEIOB, MIR3177, GDPD5, MAP2K1,
SLCO2B1, FAM117B, LOC652276, FLJ42627, BOLL, ACSM2A, METTL9, GTF3C1, CTSO, PRDM9, ARPC2, CPPED1, XPO6, NOMO2, PLXND1, RRN3P3, CLEC16A, TXNDC11, ERVK13-1, HS3ST6, PMCHL1, EEF2K, CTLA4, ICOS, TRAF4,
SNORD4B, NEK8, TLCD1, SNORD42A, LINC00254, SEBOX, MIR4723, SLC46A1, VTN, VMA12, SARM1, TNFAIP1, TMEM97, IFT20, KRT18P55, NLK, POLDIP2, KCTD5, MIR3178, NTN3, ATP6V0C, AMDHD2, TEDC2, CEMP1, TBC1D24,
ABCA17P, CCNF, ABCA3, PDPK1, SPCS2, IGFBP5, RPL37A, HTATIP2, PRMT3, DBX1, MOGAT1, TEKT5, TRAF7, CASKIN1, NHERF2, NTHL1, GFER, PKD1, MIR1225, TBL3, NOXO1, NEU3, POLR3E, MIR4486, MIR4694,
LOC100126784, NAV2-AS5, IGFALS, SPSB3, NUBP2, HAGH, JPT2, PMM2, ANKRD44, UNKL, TSR3, CCDC154, GNPTG, UQCC4, CCDC140, LOC100507140, BZW1, LOC340107, LSP1P3, SATB2-AS1, SATB2, KCNE4, CFLAR-AS1, CFLAR, HYCC2,
ABCC6P2, SLC39A10, MIR4522, WSB1, EPHA4, SNN, DOC2A, INO80E, TNS1, BLTP2, SDF2, SNORD4A, SNORD42B, RPL23A, PROCA1, SUPT6H, RAB34, MIR4732, ERAL1, MIR451B, MIR451A, MIR144, C6, LCE3D, RPE,
CRYGA, IDH1-AS1, IDH1, PLEKHM3, MIR4775, FZD5, METTL21A, CRYGB, CRYGC, CRYGD, CCNYL1, ADAM23, LOC200726, OSTC, ADAMTS16, MYL1, PRSS27, SRRM2-AS1, EEF1B2, SNORA41, SNORD51, SNORD11, NOP58, SNORD70, SNORD11B,
GAR1, TNP1, IGFBP2, XRRA1, ACSL3, RRH, TSC2, PITX2, ENPEP, IQCK, XRCC5, TMEM169, PECR, LINC01963, MIR3130-1, MIR3130-2, CYP20A1, MAP2, ATIC, FN1, MAIP1, CLCN7, TMEM204, AOX1, UGT8,
MIR577, ORC2, CASP10, NDUFB3, CFI, LINC01095, SGPP2, PAX3, TAOK2, LSM6, PHF12, DHRS13, FLOT2, NOBOX, EME2, MRPS34, NME3, SLC45A2, CREB1, BMERB1, MIR1973, ETNPPL, RPL34, KANSL1L, ACADL,
NDUFB2, NDUFB2-AS1, ADCK2, CMKLR2, MKRN1, LEF1-AS1, PRSS21, PRSS33, SRRM2, PRSS41, FLYWCH2, ELOB, ZG16B, PRSS30P, PRSS22, NRP2, GCSHP3, NDUFS1, LRIT3, MIR4635, E2F8, SLC9A3-OT1, MIR4456, EXOC3-AS1, EXOC3,
SLC9A3, FASTKD2, TBC1D3P5, MDH1B, ABAT, ABI2, LINC01061, KDM7A-DT, KDM7A, LOC100130451, HYAL6P, HYAL4, TMEM229A, LMOD2, ASB15, POU4F2, SPAM1, NDUFA5, TAS2R16, TYW5, CRAMP1, KCTD18, NIF3L1, CLK1, PPIL3,
SGO2, AOX2P, SPATS2L, DNAJA3, FEZF1, FEZF1-AS1, SCG2, MRPS33, VASN, SNHG8, NDST3, SNORA24, HMOX2, MRPL44, SERPINE2, SLC12A7, CDH6, SLC19A3, CCL20, RAPH1, TRAM1L1, SMIM43, ANXA5, PP12613, MIR5702,
C4orf33, GUSBP1, FAM222B, WNT16, SGMS2, CYP2U1, MYO18A, PIPOX, CRYBA1, PTH2R, MFF, MIR5703, TP53I13, GIT1, ABHD15, JADE1, CORO6, C2orf80, SMARCA5, GUSBP5, LOC100507443, TM4SF20, RUNDC3B, PIKFYVE, LANCL1,
DENND2A, MIR548F2, TNFRSF12A, HCFC1R1, PAQR4, LOC100128770, MMP25, PKMYT1, BICDL2, KREMEN2, FLYWCH1, GREP1, CLDN9, CLDN6, THOC6, ZSCAN10, CALCB, CALCA, COPB1, SLC37A3, PTH, LOC100129148, LUC7L2, FMC1-LUC7L2, TRIM24,
ZC3HAV1, IFT56, KLRG2, ZC3HAV1L, TMEM213, CLEC2L, FMC1, MIR4468, AKR1D1, INO80D, FZD7, TMEM237, SEC24B-AS1, STRADB, CASP8, TRAK2, SUMO1, CYP2R1, PDE3B, FAM241A, TIFA, AP1AR, MIR1243, ARHGEF5, SPI1,
C16orf89, NAGPA-AS1, NAGPA, NPNT, LOC100506688, NKD2, AIMP1, RAD54B, NAV2-AS4, ALG1, EEF2KMT, PDCD6, AHRR, CPO, PODXL, CORO7, CPED1, ING3, ABCC6P1, MIR490, VWC2L-IT1, NOAZFP, IL15, WASL, IQUB,
LINC01000, C2orf69, LOC154872, LOC645513, PTX4, H3P6, LOC646736, UBN1, NMRAL1, ZNF500, SMIM22, SEPTIN12, DNAAF8, LRRC14B, AP1S3, WDFY1, RNF148, RNF133, MMAA, C4orf51, ZDBF2, SLC13A1, PLA2G12A, CASP6, CDIP1,
C16orf96, SAAL1, MRGPRX3, SAA3P, SAA1, LOC494141, LDHA, SAA2-SAA4, SAA4, SAA2, CISD2, SULT1A1, MYOZ2, TSPAN12, LINC01216, CEP170P1, IL4R, METTL14, ANKRD50, SEC14L5, ARLN, PPP3CA-DT, FABP2, HADH, SLC19A4P,
PCDH18, ROGDI, CCNA2, EXOSC9, FAT4, MIR2054, GYPA, UNC80, IRS1, SEZ6, HSPA4L, PLK4, SVOPL, SLC25A31, INTU, MAPK8IP3, COL4A3, ANKRD13B, CDK15, ZNF213, ZNF205-AS1, ZNF205, ABHD18, MFSD8, USP38,
IL32, RASSF10, C11orf58, PIK3C2A, KIAA1549, MIR423, MIR3184, NSRP1, SLC6A4, BTBD10, BLMH, CENPE, GOSR1, SMARCAL1, NEUROG2, MIR302D, MIR302A, MIR302B, MIR302C, MIR367, LARP7, GIMD1, TTC29, MIR2355, GLIS2,
PAM16, ELMOD2, UCP1, CLGN, CORO7-PAM16, MTPN, LUZP6, BMPR2, ABCC6, SPTY2D1, TSG101, MISFA, LDHAL6A, TMEM86A, UEVLD, IGSF22, HHIP, HHIP-AS1, BARD1, VWC2L, GYPE, DNAJB14, H2AZ1, LOC256880, DAPP1,
DDIT4L, LAMTOR3, ADH7, MTTP, TRMT10A, C4orf17, HECW2, ABCE1, FNDC3B, ANKS3, NUDT16L1, PLEKHG4B, MIR4776-2, MIR4776-1, MAD2L1, KATNIP, PDZD2, UBN2, GSTTP2, KCNC1, TPH1, MYOD1, UBALD1, MGRN1, AKR1B1,
PRSS12, USH1C, MRGPRX4, BDH2, PTPRZ1, ADH1B, ATP6V0A4, PCDH10, SLC39A8, TFAP4, LOC100507501, DAW1, LOC151484, GPR55, PAPSS1, INTS12, CREB3L2, LOC100130880, NUFIP2, NUDT6, FGF2, FLJ40288, AGFG1, IL21, CETN4P,
BBS12, IL2, BBS7, FAM180A, CYREN, TMEM140, CALD1, CPS1, CPS1-IT1, LOC440028, TIGD7, ZNF263, ZNF75A, LINC00921, OR1F2P, ZNF200, OR1F1, SWAP70, C1QTNF8, RAB19, PSMA1, TBC1D29P, RRAS2, OR7E14P, POT1,
LINC00958, NUCB2, NCR3LG1, SPRY1, BPGM, AKR1B10, AKR1B15, LINC01091, TMIGD1, CATSPERT, FLACC1, SEC24B, CPD, MPP4, PARVA, ZGRF1, ALS2, LINC00607, LINC00616, SLC7A11-AS1, OR2F1, OR2F2, NOCT, OR6B1, SCOC-AS1,
SCOC, LDHC, RNU6-34P, RNU6-33P, DIRC3, SSTR5-AS1, SSTR5, ADH1A, PCNAP1, ADH5, ADH4, GPR37, TELO2, TBC1D9, OTUD4, CUL3, FAM124B, DUX4L7, AASS, STRA8, CXXC4, PKD1P1, SLC9B2, TNIP3, DUSP14,
C17orf78, PRDM5, PDE5A, GLI2, GTF2H1, TPPP, SNX29P1, SETD7, SLC9B1, HPS5, USP53, TACR3, WDR91, WWOX, MIR1471, COPS7B, NPPC, PDE6D, LINC00471, PSMD1, HTR2B, LOC151475, PTMA, SPATA3, SPATA3-AS1,
B3GNT7, C2orf72, CAB39, SNORD82, SNORA75, SNORD20, TEX44, MIR4523, PTN, MIR548D2, MIR548AA2, BLTP1, STMP1, PRSS37, AGBL3, ADM, MTRNR2L8, MIR4485, OR2A5, C16orf90, IFT38, OR2C1, MTRNR2L4, ZNF174, ZSCAN32,
MEFV, LEP, SBF2-AS1, SH3GL1P2, RPS13, BMAL1, LEF1, HIPK2, GYPB, SLC35B4, EFCAB5, SLC7A11, NRF1, KCP, CALU, RNA5SP244, MIR183, SMKR1, MIR182, MIR96, OPN1SW, CCDC136, UBE2H, LOC100130705, ATP6V1F,
IRF5, GARIN1A, OR52I2, OR52I1, OR51E2, TRIM68, OR51D1, OR52K1, TRIM21, KLHDC10, CPA2, TMEM209, SSMEM1, CPA1, MIR335, MEST, CEP41, MESTIT1, CPA5, TSGA13, MIR29A, MIR29B1, COPG2, KLF14, OR51F1,
OR52B4, CADPS2, OR51E1, FAM131B, ZYX, TMEM139, CASP2, GSTK1, CLCN1, TAS2R40, SOFU1, KEL, TRPV5, OR6V1, OR6W1P, EPHB6, OR9A2, RUFY3, TPK1, ADH6, TMEM9B, SCUBE2, KRT8P41, NRIP3, MIR5691,
C11orf16, ANAPC10, DDX52, HNF1B, SLX4, GCC1, FSCN3, PAX4, ARF5, LRRC4, SND1-IT1, IFT140, MIR4439, WEE1, MRGPRX2, ASCL3, NLRC3, DKK2, MANBA, LHX1, SDHA, CCDC127, MCUB, MIR5707, ABCC1,
PGRMC2, MAP4K3, SMAD1, RAB33B, SSBP1, WEE2, DENND11, WEE2-AS1, OR2A14, OR2A25, OR2A2, OR2A12, CARHSP1, PRMT9, SNORA3A, RPL27A, SNORA3B, TRIM66, TMEM98, AKIP1, COL25A1, NLRP10, OR10A6, OR10A2, OR10A4,
OR2D2, OR2D3, OR9A4, RBMXL2, ZNF214, CYB5R2, ADCY9, CLEC5A, SPHKAP, ARMC9, NUCLEOLIN, MIR4777, GLYR1, GSTCD, RHBDD1, KSR1, NLRP14, SNX29P2, ADAD1, FREM3, SLC13A4, TAS2R4, TAS2R5, TAS2R3, LRRC61,
ZBED10P, LOC728743, RARRES2, REPIN1, LINC00996, ZNF775, GIMAP8, GIMAP7, MIR593, MIR129-1, LYVE1, RNF141, ZBED5, SNORD97, EIF4G2, ZBED5-AS1, NAA60, ZNF597, TPSB2, TPSAB1, TAS2R41, TAS2R60, LARP1B, TMIGD2, SHD,
FSD1, MPND, MIR4299, SOX6, GIMAP4, GIMAP5, GIMAP6, GIMAP1, GIMAP2, GIMAP1-GIMAP5, STAP2, ZNF800, CRLF3, MIR595, OR51G2, OR51G1, MIR592, OR51T1, EPHA1, ALPK1, KCNH2, ABCB8, ASIC3, TMEM176A, TMEM176B,
EGF, ZNF425, ZNF786, ZNF398, NYAP2, MIR632, EDNRA, C17orf75, TSPAN33, SMO, TPI1P2, TNPO3, LOC407835, TMUB1, OR52K2, ZC3HC1, CPA4, OR51F2, OR52R1, OR51S1, OR52M1, SSPOP, KRABD3, ZNF467, ZNF143,
LOC644656, ARGFXP2, RHOT1, MAB21L2, TRPV6, PARP12, EIF3F, LOC100507053, FTCDNL1, GBX1, ASB10, SYNRG, PRKAG2-AS1, MGARP, NDUFC1, ZDHHC13, LINC01003, FABP5P3, RPL34-DT, PPL, NDST4, NFKB1, MIR2909, IKZF2, AK5,
GRIN2A, MIR3907, CRYGN, WDR86-AS1, RHEB, WDR86, SERGEF, MIR671, ABCF2, SMARCD3, CHPF2, RIC3, AGK, ADAMTS12, TMEM184C, ZNF783, ZNF212, ZNF746, ZNF777, TBCK, CDH10, CCL2, CCL11, OR5P3, CCL8,
MIR4799, OR10A3, SRL, ECEL1, OR6A2, OR2AG1, OVCH2, TAS2R38, SMPD1, APBB1, CAVIN3, CNGA4, ALPP, ITM2C, OR10A5, CCKBR, MRPL17, GVINP1, EMCN, EBI3, INSIG1, NLE1, RAD51D, FNDC8, SLC35G3,
UNC45B, SLFN14, PEX12, SNORD7, SPP2, LOC606724, SLX1A-SULT1A3, SLX1A, SLX1B, LOC388242, BOLA2, LOC613038, SULT1A4, SULT1A3, BOLA2B, SLX1B-SULT1A4, ACTR3C, CSNK2A3, CTR9, SLFN12L, TPSD1, SH3GL1, LRRC37BP1, DGKI, FASTK,
SNORA23, IPO7, SLC16A14, PSMD11, CDK5R1, ZNF282, AOC1, HTR5A-AS1, PAXIP1-DT, C7orf33, MSL3B, SHH, HJURP, CNPY1, NEU2, MOXD2P, STRIP2, MIR548T, ZNF207, C11orf40, AHCYL2, CEP72, CCL16, CCL23, CCL15,
CCL18, KCND2, CCL3, ABCA12, TBXAS1, DKK3, XRCC2, BRAF, SPON1, AATF, UBE2D3, PLRG1, FGG, FGA, DENND5A, NUB1, NDNF, ANKRD24, SIRT6, CREB3L3, SYNPO2, ADH1C, LOC155060, CCL7, AA06,
SPACA3, STK33, SLC36A4, PABPC4L, OR56A4, OR56A1, EIF4E2, MIR5001, TIGD1, CHRNG, CHRND, ALPI, OR2AG2, TRIM3, RRP8, TIMM10B, ILK, ARFIP2, C11orf42, FHIP1B, OR52W1, OR52B2, ECEL1P2, NMUR1, TAF10,
VSTM5, MED17, DCHS1, TPP1, NPY2R, SLC35D4, HEPHL1, HS3ST4, FAR1, SLC10A7, YJU2, PDIA4, PRKCB, ZNF830, IZUMO1R, LIG3, CCT6B, RFFL, SCLT1, RAD51L3-RFFL, TMEM132E-DT, PAXIP1, PAXIP1-AS2, TAOK1, ESYT2,
SMG1P2, FLNC, IRAG1-AS1, ACTR3B, LYZL6, CCL5, HEATR9, MNX1, MNX1-AS1, AP2B1, LOC340017, ARHGEF38-IT1, COL4A4, LOC285889, RNF32-DT, RNF32, DDX11L10, LOC349160, EN2, TET2, HTR5A, LOC100286922, SNORC, SCARNA5, SCARNA6,
GALNT11, SAG, MREG, EFHD1, LOC93432, MYO1D, ELF2, ZNF767P, CCL14, CCL15-CCL14, PIWIL4, ARL4C, SNORD73A, RNF150, CHRM2, LINC00244, PRSS48, PRSS58, AGAP3, CDH12, MIR153-2, DOCK10, CNOT4, SFRP2, RNF175,
TLR2, LRAT, FGB, MTNR1B, RBM46, PTPN5, OR52N2, OR52E6, SND1, TRIM6, TRIM6-TRIM34, TRIM5, TRIM34, LINC00689, PPP3CA, OR56B4, HPX, SP100, SNORA8, SNORA1, SNORA32, SNORA18, MIR1304, SNORA40, TAF1D,
SCARNA9, SNORA25, SNORD6, SNORD5, MAP9, OR52E4, PANX1, OR56A3, OR56A5, KDM4D, CWC15, KDM4E, SRSF8, SLFN5, USP47, SSH2, GAB1, ANKRD49, TMEM132E, MRE11, GPR83, TAF15, RASL10B, MMP28, PGBDF,
GAS2L2, TMEM229B, RDM1, UBE3C, DYNC2I1, INSC, NOM1, SLC4A2, AMPD3, LMBR1, FBXO36, SP140, RHBDL3, CDK5, UGT1A1, LINC00499, KCNJ13, USP40, GIGYF2, ATG16L1, DNAJB3P, SH3GL1P1, LRRC37B, SUZ12, C11orf97,
PLEKHA7, RPS3A, GRIA2, SH3D19, CCL4, NOMO3, BANK1, ATG9B, LRGUK, ANXA2P1, LMO1, TDO2, ASIC5, GUCY1B1, SLFN11, CTAGE6, ELAVL1, OR51I1, OR52B6, OR51B4, OR51B6, OR51B2, OR51M1, OR52N4, UBQLN3,
UBQLNL, OR52H1, OR52D1, OR56B1, CCL13, CCL1, DNASE1, PGAP1, BKGD, CEP295, LINC-PINT, MIR3688-1, MIR3688-2, GLRB, C4orf46, ETFDH, PPID, NAF1, BEND3, RBM28, IMPDH1, PRRT4, MGC27345, TIGD4, MIR3692,
PDGFC, ST6GAL1, DHRS11, MRM1, GGNBP2, PIGW, TEFM, CUL1, DGKD, CHCHD3, ZNHIT3, TAS2R39, OR52L1, BCL2L11, KCNJ11, ZNF329, NUP205, DNAJB6, AMOTL1, COPS8, OR51I2, OR51Q1, RXFP1, MND1, TRIM2,
MYCT1, FBXO5, MTRF1L, VIP, PIP, DNHD1, PPFIBP2, TMEM144, FHIP1A, ABCC8, OR52J3, MMP26, OR51L1, OR52E2, DPRXP4, ADAP2, HBBP1, HBD, HBB, HBE1, OR52A1, OR52A5, OTOA, NGEF, SLFN12,
TRIP12, MIR4733, GASK1B, FNIP2, MIR4466, SP110, MIR548F4, MAP2K2, ATAD5, UTP6, COPRS, DCPH1, RMND1, ZBTB2, OLFML1, FAT3, DEUP1, GARIN1B, FUT4, ACOXL, GALNTL5, PDSS2, MARCHF4, RNF135, OR51V1,
HBG1, RAPGEF2, TRAP1, SESN3, AFG2A, TMEM242, FHDC1, CACTIN-AS1, TBXA2R, GIPC3, NOX3, TKTL2, TMA16, SLFN13, ACKR3, MIR637, DAPK3, MIR3140, TFB1M, CLDN20, KMT2C, MIR4453HG, MIR4453, AKAP12, SERAC1,
INPP5D, GTF2H5, MAS1, ZNF215, TMEM41B, SYT9, ATP6V0E2, ANKRD20A1, DCHS2, TLE6, TRIM22, RGS17, GBX2, PRSS56, TJP3, APBA3, MATK, MRPL54, RAX2, CACTIN, NMRK2, PIP5K1C, DIS3L2, DOHH, AMH,
MIR4321, PLEKHJ1, MIR1227, MFSD12, TEKTIP1, HMG20B, IRAG1, NCAPG2, ZNF862, MICAL2, SYNJ2-IT1, MKLN1, UGT1A8, UGT1A9, UGT1A4, UGT1A5, UGT1A6, UGT1A7, UGT1A3, UGT1A10, EZH2, HSCB, LOC391322, GSTT1, LOC729603,
GADD45B, DYTN, MRPL18, PNLDC1, TCP1, SNORA29, SNORA20, AIRN, LMNB2, TIMM13, SPPL2B, LSM7, GNA15, S1PR4, NCLN, ACAT2, LOC100129518, ZNF827, ATP6V0E2-AS1, TADA2A, SMCO4, ZNF556, ZNF554, ZNF555, ZNF57,
ZNF77, MIR193A, MIR4725, MIR365B, SGTA, SLC39A3, DIRAS1, THOP1, TMEM131L, CNKSR3, TLE5, DENND2B, DRC11, RAB17, ASB18, ATCAY, TRPC3, SMIM24, FZR1, ENDOD1, SF3A2, DOT1L, NPY1R, LOC100506585, OAZ1,
JSRP1, PEAK3, LINGO3, ALPG, NPY5R, ARFIP1, ANP32CP, TMEM154, SOX8, TIAM2, PRLH, SUZ12P1, RBM33, DYNLT1, MAML3, LPAL2, BRD9, TMPRSS9, WTAP, CELF5, SNX9, ZBTB7A, ZFR2, SNORD37, EEF2,
CHEK2, MIR3918, RHOG, PGAP2, LINC01107, TRPM8, HBG2, SYTL3, LMF1, FBXL16, CCDC78, CIAO3, METRN, HAGHL, ANTKMT, IGF2R, COL6A3, SYNJ2, MIR4724, TMEM181, SLC22A3, CCDC170, OR7E12P, MRGPRG, MRGPRE,
MRGPRG-AS1, ZNF195, KRTAP5-AS1, KRTAP5-4, KRTAP5-1, KRTAP5-2, DUSP8, SLC22A1, LOC100506082, ART1, NUP98, CHRNA10, OSTCP1, PIAS4, MIR4687, ASB1, TH, INS, TRPM5, TSPAN32, ASCL2, C11orf21, CD81, TSSC4, MIR4686,
RBM44, KCNQ1DN, SCAF8, ARHGEF38, DHX15, CREBBP, IZUMO4, TEAD1, AP3D1, PPA2, PRR25, GNG13, WDR24, ART5, WFIKKN1, METTL26, MCRIP2, EZR, GUCY1A1, KRTAP5-5, TSSC2, CTSD, IFITM10, CCL4L1, CCL4L2,
KRTAP5-3, SLC22A2, RRM1, OPRM1, IFT54, DNER, FLJ43879, TAGAP, PRKAG2, MTRNR2L1, IGF2, INS-IGF2, MIR483, IGF2-AS, FAM218A, GK3, MSMO1, MIR578, OR52E8, PID1, SOD2, ESPNL, SCLY, FBXW7, GPR139,
LOC643387, HES6, PER2, LOC151174, MOB3A, ELOVL6, PLG, RHBDL1, JMJD8, STUB1, XYLT1, ANK2, KRTAP5-6, FAM99B, NOMO1, MIR4298, TNNT3, ARHGAP10, ADAT3, SCAMP4, DCLK2, MIR2467, RSPH3, SLC67A1-AS, SLC67A1,
CDKN1C, PHLDA2, NAP1L4, CARS1, SNORA54, TRIM61, KCNQ1OT1, TRIM60, KLHL2, ESR1, APELA, CNN2, SYK, TLE2, FNDC1, NPIPA1, ELOVL2-AS1, KLHL30, ARHGEF35, ILKAP, FAM27E5, LSP1, SYT8, TNNI2, MKNK2,
CSNK1G2-AS1, BTBD2, AGPAT4-IT1
